Eed (embryonic ectoderm development)
Mus musculus, TFLink, small- and large-scale evidence

Targets (732):
2610042L04Rik, 3110070M22Rik, 3110082J24Rik, 4933428G20Rik, 5730596B20Rik, 8030441M13Rik, Aaas, Abhd3, Ace, Ache, Adam12, Adam33, Adamts1, Adamts3, Adamts5, Adamtsl3, Adcy1, Adgra1, Adgrb3, Adgrg6, Adgrl3, Adora1, Adra1b, Adra1d, Adra2b,
Ahrr, Ahsa1, Ajap1, Alcam, Aldh1a2, Aldh1a3, Alox5, Ank1, Ankrd33b, Ankrd34b, Ankrd63, Ano4, Antxr2, Anxa2r2, Apba2, Aqp5, Arhgap26, Arhgef4, Arid3c, Arpp21, Aspa, Astn2, Atg3, Atoh8, Atp6v1c2,
Atp8b1, Atxn1, Azi2, B3galt5, B4galnt2, Babam2, Bace2, Bahcc1, Barhl2, BC034090, Bcl11a, Bcl2, Bdnf, Bhlhe23, Bhlhe41, Bik, Bin1, Bmi1, Bmp6, Bmper, Bmpr1b, Bnc1, Bnc2, Bnip3l, C1qbp,
C1qtnf4, Ca10, Ca7, Cabp7, Cacna1a, Cacna1c, Cacna1e, Cacna1g, Cacna2d3, Cacnb2, Cacng4, Camkk1, Carm1, Cavin1, Cbln2, Cbx2, Ccbe1, Ccdc117, Ccdc3, Ccnd2, Cct3, Cct8, Cd24a, Cdc20b, Cdc42ep3,
Cdh13, Cdh4, Cdh8, Cdkn2c, Cdx2, Celf4, Cers2, Chadl, Chchd4, Chrna4, Chst2, Clcn4, Cnih3, Cnot6, Cnppd1, Cnr1, Cntnap1, Coa6, Coil, Col12a1, Col13a1, Col27a1, Col4a2, Cpap, Cpd,
Cpne7, Cpne8, Cracd, Crhr1, Crhr2, Csf1, Ctcf, Ctdspl, Cul9, Cxxc4, D430041D05Rik, D930020B18Rik, Dab1, Dact1, Dcdc2a, Dchs1, Dclk1, Ddr1, Ddx19a, Des, Dgkg, Dgki, Dio3, Dipk1c, Dlk1,
Dll1, Dnaja1, Dnaja4, Doc2b, Dock10, Drd5, Duoxa2, Dux, Dynll1, Dysf, E030030I06Rik, E130114P18Rik, Ebf1, Ebf3, Ebf4, Ecel1, Edar, Edaradd, Edil3, Eef1d, Efcab9, Efcc1, Efhd1, Efna5, Egfem1,
Egflam, Egr2, Eif4g3, Elfn1, Elfn2, Elobl, Emilin3, Emx2, En1, Eomes, Epha7, Epha8, Esrrb, Esrrg, Evi5l, Exosc2, F930015N05Rik, Faah, Fam20c, Fam217b, Fat4, Fbn1, Fbn2, Fcgr3, Fev,
Fezf1, Fezf2, Fgf12, Fgf13, Fgf16, Fgf18, Fgf20, Fgf5, Fgf9, Fgfr3, Fgfr4, Fhdc1, Fhod1, Fibcd1, Fkbp4, Flt3, Foxb1, Foxd1, Foxe3, Foxf1, Foxl2, Foxp1, Foxq1, Foxred1, Fpgs,
Frem3, Fzd8, Gabbr2, Gabra1, Gabrg3, Gad1, Galnt16, Galr2, Gata3, Gata5, Gcnt4, Gdnf, Gfra1, Gfra2, Gjb6, Gli3, Glis3, Gls, Gm10308, Gm10447, Gm10715, Gm10717, Gm10718, Gm10719, Gm10720,
Gm10722, Gm10801, Gm10837, Gm11168, Gm17174, Gm21738, Gm266, Gm43517, Gm9945, Gnal, Gnas, Gpc5, Gpr101, Gpr156, Gpr68, Gpr83, Gprc5c, Grb10, Grem1, Grhl2, Grid1, Grid2ip, Grin2a, Grip2, Grm4,
Gsc2, Gscdt, H2-K1, Hand2, Hapln2, Hic1, Hlx, Hmx1, Hmx3, Hnf1b, Hnrnpa2b1, Hoatz, Hoxa10, Hoxa11, Hoxa2, Hoxa4, Hoxa9, Hoxb5, Hoxb6, Hoxd8, Hpca, Hr, Hrh3, Hrk, Hs3st6,
Hs6st3, Hsf4, Hsp90aa1, Hsp90ab1, Hspa8, Hspbp1, Hspd1, Hspe1, Hsph1, Htr1b, Htr4, Htra1, Htra4, Ifngr2, Ifnz, Ikzf3, Inha, Inhbb, Insm1, Insyn1, Ints3, Irx2, Irx6, Ism1, Itgad,
Itln1, Jakmip1, Jph3, Kbtbd11, Kcna2, Kcna6, Kcnb2, Kcnc1, Kcnd3, Kcnj8, Kcnk12, Kcnk15, Kcnk2, Kcnk9, Kcnma1, Kcnq4, Kcnq5, Kcns1, Kctd12, Kctd15, Kdm6b, Kif1a, Kif26b, Kirrel3, Klf14,
Kpnb1, Lbx1, Lfng, Lhfpl2, Lhx1, Lhx2, Lhx3, Lhx6, Lhx9, Lingo2, Lmna, Lrat, Lrp8, Lrrc38, Lrrc7, Lrrcc1, Lrrtm1, Ltbp2, Ltk, Ly6k, Lyn, Lypd6b, Lysmd2, Lyzl4, Maf,
Mal, Map3k5, Marveld3, Matk, Mcc, Mcidas, Mctp1, Mcub, Mdga1, Mdga2, Mecom, Metrnl, Mfsd2a, Mfsd6, Mixl1, Mlec, Mlf1, Mlkl, Mmp14, Mob3b, Mpp2, Mpp3, Mras, Mt-Cyb, Mtco1,
Mtco2, Mtnd1, Mtnd2, Mtnd3, Mtnd4, Mtnd4l, Mybbp1a, Myc, Myl3, Mymx, Nalf1, Nbea, Ndrg4, Nefl, Nell1, Nell2, Neu2, Nfatc2ip, Nfia, Nfix, Nipal4, Nkx1-1, Nkx2-2, Nkx3-1, Nlgn1,
Nol4, Nos1, Nos1ap, Notum, Npas2, Nppc, Nptx1, Npy, Nr2e1, Nr2f1, Nr5a1, Nrg3, Nrn1, Nrp1, Nrp2, Nrxn1, Nrxn2, Nsg1, Nt5c2, Nt5e, Ntn4, Ntng1, Ntrk2, Ntrk3, Ntsr1,
Nup58, Nxph1, Nxph4, Obi1, Obsl1, Osbp2, Osbpl6, Osgin2, Ostm1, Otop1, Otop2, Otx1, Ovol1, Ovol2, Oxtr, P4ha2, Pak6, Pals2, Parp12, Parva, Pax2, Pax5, Pax6, Pcdh1, Pcdh15,
Pcdh7, Pcdh9, Pcdhac1, Pcdhga10, Pcdhga9, Pde10a, Pde4dip, Pdgfra, Pear1, Penk, Pfdn4, Pgf, Pgk1, Pianp, Piezo2, Pigz, Pitpnm3, Pknox2, Pkp1, Plaat1, Plaat5, Plcb1, Plcg2, Plekhd1, Plekhh3,
Plk5, Plxdc2, Polg2, Pou2af3, Pou3f3, Pou4f1, Ppm1e, Ppp2r2b, Pradc1, Prcd, Prdm13, Prdm16, Prkch, Prkg2, Prob1, Prok2, Prom1, Prox1, Prr18, Ptf1a, Ptger4, Pth1r, Ptpn5, Ptprm, Pxdc1,
R3hdm2, Rab20, Rab8b, Rai1, Rai14, Ramp2, Rarres1, Rasd2, Rasef, Rasgef1b, Rasgrf1, Rasgrf2, Rasl10a, Rbfox3, Rbks, Rcvrn, Reln, Ret, Rgl2, Rgs10, Rgs20, Rgs6, Rhbdl3, Ripk4, Ripply3,
Rnf217, Robo3, Rreb1, Rspo1, Rsrc1, Rtn4rl1, Runx2, Runx3, Rusc1, Rxrg, Sack1f, Samd14, Samd4, Samd5, Satb1, Sco2, Sdk2, Sec14l2, Sema3d, Sema4b, Septin3, Serinc2, Sertm1, Setbp1, Sez6l,
Sfi1, Sfrp2, Sgk3, Sh3rf3, Shank3, Shc3, Shc4, She, Shisa3, Shisa9, Shox2, Shroom1, Sim2, Six1, Skor2, Slc1a2, Slc22a21, Slc22a4, Slc24a4, Slc25a48, Slc30a2, Slc35a5, Slc35d3, Slc35e2, Slc60a1,
Slc6a17, Slc6a2, Slc6a20a, Slc6a3, Slc7a2, Slc7a4, Slc8a3, Slc9a2, Slc9a5, Slit1, Slitrk3, Smarcd3, Sncaip, Sntb1, Sobp, Sowaha, Sowahd, Sox6, Sox9, Sp140l2, Sp6, Spata22, Spata3, Spata31e2, Specc1,
Speg, Sphk1, Spock1, Spon1, Srpra, St13, St6gal2, St8sia2, St8sia6, Stard10, Stat5a, Stip1, Stk10, Susd1, Sv2b, Sv2c, Synpo, Syt10, Syt2, Syt6, T, Tagln2, Tal1, Tbc1d1, Tbc1d30,
Tbc1d4, Tbx2, Tfap2e, Tgfa, Tgfb1, Tifa, Timp2, Tlcd4, Tlx3, Tmcc3, Tmem121b, Tmem132e, Tmem178, Tmem178b, Tmem200b, Tmem267, Tmem271rt, Tmem43, Tmem50b, Tmtc1, Tnfaip2, Tnfrsf21, Tor1aip1, Tor1aip2, Tor4a,
Tox2, Trabd2b, Trank1, Trhde, Trim2, Trim36, Trim47, Trp73, Trpc3, Trpc4, Tsacc, Tshz2, Tspoap1, Ttc34, Ttc39a, Twist1, Ubfd1, Unc5a, Unc5c, Unc5d, Ush1g, Usp34, Vamp4, Vax1, Vax2,
Vgll2, Vipas39, Vipr1, Vipr2, Vsir, Vstm2a, Vstm2b, Vwc2, Whrn, Wnt10b, Wnt11, Wnt2, Wnt2b, Wnt5b, Wnt6, Wnt7b, Xpnpep3, Yaf2, Yjefn3, Zar1, Zbtb16, Zbtb20, Zbtb42, Zbtb46, Zeb2,
Zfp385b, Zfp451, Zfp536, Zfp64, Zfp831, Zhx2, Zic4
